# DNA polymerase III, clamp loader complex

Organism: Pseudomonas aeruginosa PAO1
Source: Gene Ontology annotations
Aspect: cellular component
Evidence codes: IDA direct assay

A heptamer that includes the tau and gamma products of the dnaX gene and the chi/psi subcomplex. Confers structural asymmetry that allows the polymerase to replicate both leading and lagging strands.

Genes annotated directly (1):
- dnaX (DNA polymerase III subunits gamma/tau): part of, IDA PMID:15611049

Identifier: GO:0043846
Synonyms: DNA polymerase III, DnaX complex; DNA polymerase III, DnaX subcomplex
Parent terms: is a nuclear protein-containing complex; part of DNA polymerase III complex
